Organism: Mus musculus
Source: Mouse Genome Informatics, Mammalian Phenotype annotations of single-gene genotypes

Genes whose perturbation gives this phenotype (3):
- Brca1 (breast cancer 1, early onset): Brca1<tm3Cxd>/Brca1<tm3Cxd> PMID:15485917
- Drd2 (dopamine receptor D2): Drd2<tm1Low>/Drd2<tm1Low> PMID:9247267
- Pgr (progesterone receptor): Pgr<tm1Bwo>/Pgr<tm1Bwo> PMID:7557380; Pgr<tm1Omc>/Pgr<tm1Omc> PMID:10976068; Pgr<tm1Lyd>/Pgr<tm1Lyd> PMID:12403837

Phenotype: uterus hyperplasia
increase in the number of normal cells in normal arrangement in the uterus, typically resulting in increased size
Identifier: MP:0002676
Synonyms: hyperplastic uterus; metra hyperplasia; metral hyperplasia; uterine hyperplasia
Parent terms: is a enlarged uterus
